Organism: Homo sapiens
Source: ChEA3 tissue library, cervix
Content: genes co-expressed with the factor in samples of this tissue

Co-expressed genes (300):
RGPD8, ZNF451, ZNF562, ZNF460, ZNF37BP, ZBED6, SECISBP2, ZNF37A, POLR2J2, AC024560.3, PURB, RBM28, SCAI, SMIM18, RBM12B, ZGRF1, TIGD1, EFHC1, TRAPPC3L, RP11-203I2.2, ZNF621, ZNF789, CCT6A3P, ARGFXP2, ATAD5,
GK5, KIAA0825, EPM2AIP1, APOL4, ZNF791, MPHOSPH9, MON2, S100PBP, DNAJB7, ZNF121, PUS7L, SLC16A4, MLH3, ZNF207, USP34, RBM15, RGPD6, ZNF852, WDR11, CEP295, SMAD2, MDM4, USP45, ZNF445, AHSA2P,
ZNF587B, CLN5, POC1B, TRIM52, TOR1AIP2, RP3-415N12.1, CCDC144BP, RP1-224A6.8, TMC2, FARP1, CEP95, UBE2G2, ZNF252P, DCAF16, B4GALNT2, DMXL1, ZNF587, NUDT13, ABI2, POFUT3, ZNF544, PSMD10P1, RGR, PMS2P3, NHLRC2,
MKLN1, SENP6, CCDC169, TRNT1, AVL9, CYB5R5, ZNF300, ZNF780A, AKR1B15, VCPIP1, YTHDC2, SORBS2, RP11-631M21.7, DPP8, HNRNPH1, DDHD1, ZNF714, PDE4D, ALG10B, TUT4, NEU3, PTCD3, ZBTB11, ZKSCAN1, MCM8,
NKTR, AF111168.1, RANBP17, ZNF623, POLR2J3, ZBTB37, CCDC122, KNTC1, MRE11, GADL1, UBE2V2P4, INTU, AC000081.2, CHML, KDM5A, MCM9, WHAMMP2, PEX1, SHC4, SNX5, SNX19, ASH1L, NXNL2, ATM, AL136097.1,
FAM149B1, CREBZF, OR7E162P, C12orf76, PDE10A, REV3L, DMTF1, ERVW-1, RABL2B, PCF11, ZSCAN30, UBN2, RP11-172F4.2, FRA10AC1, RP11-123N4.4, CELF1, ZNF814, RP11-1070B7.3, ZC3H11D, ERVFRD-1, UBE2FP3, SENP5, DNA2, ANKRD10, ZNF224,
CDC42P1, GEN1, RP11-575G13.2, VHL, UBR5, MKRN2OS, N4BP2L2, RP11-562A8.1, INVS, CACUL1, CFAP69, CEP97, PFN1P2, BRWD1, ARID2, MAT2A, VPS13B, MTX3, DGKH, ENTPD4, HNRNPU, ERCC6L2, NR2C2, GVQW1, RP11-749H20.3,
ZNF507, ANAPC5, RP11-619A10.1, RPL32P3, PAXBP1, AGO3, ZBED5, POLQ, PATE4, WASH5P, ANGEL2, KHDC4, SHPRH, NUFIP2, UNC80, RBM5, CBX5, UPF3A, SFT2D2, ZC3H11A, SPIDR, MED17, SCO1, TRMT10B, ZNF749,
HIF1AN, RLIM, SREK1, STK33, PIKFYVE, TTC14, PHACTR2P1, TRAF5, PTAR1, RP11-278C7.2, LOC102724594, RP1-39G22.4, RP3-408N23.4, SLC5A3, PTPN4, DDX17, RP1-315G1.1, NRDE2, RP11-392O18.2, PANK2, TASOR, SLC60A2, ARL17A, ANAPC4, COG8,
DYNC1LI2, IRGQ, CLHC1, NSUN5P1, HSPA8P19, CCDC66, XRCC2, KRIT1, FNTA, MMS22L, AC013267.1, OSGEP, DOCK5, RP11-106D4.3, OTUD3, PHIP, PPP1R15B, TAF1D, DENND11, KATNBL1P3, SRSF10, HELLS, METTL8, RNPC3, IFT80,
STAG3, RP11-792A8.1, FANCB, RP11-708L7.9, EXOC8, PSMG4, STAG3L2, TLL1, VPS54, RP11-397P13.6, PANK3, RANBP6, AAK1, OR7E59P, RPAP2, RRP8, TRPM7, ZPBP2, RP11-432M8.18, VPS13D, AC073333.1, ZNF594, NANOGP1, MBTD1, MTO1,
ARHGAP11B, HAUS3, KLC1, ATP5F1AP10, B3GALNT2, RHEBP3, FBXO22, TECRL, TIA1, AC004813.1, RP11-474D14.2, ZMYM2, LTO1, FGF13, HERC4, DGKE, NOPCHAP1, SLC2A11, ZNF471, RPL31P52, RTKN2, CHP2, RABL2A, RP11-613C6.4, SLC25A16

Transcription factor: ZNF655 (zinc finger protein 655)
